Organism: Dictyostelium discoideum
Source: Gene Ontology annotations
Aspect: biological process
Evidence codes: IBA biological aspect of ancestor

Genes annotated directly: involved in, IBA (4):
- g6pd-1 (glucose 6-phosphate-1-dehydrogenase)
- g6pd-2 (glucose 6-phosphate-1-dehydrogenase)
- gnd (6-phosphogluconate dehydrogenase)
- pgl (hypothetical protein)

GO term: pentose-phosphate shunt, oxidative branch
The branch of the pentose-phosphate shunt which involves the oxidation of glucose 6-P and produces ribulose 5-P, reduced NADP+ and carbon dioxide (CO2).
Identifier: GO:0009051
Synonyms: oxidative branch, pentose pathway; oxidative pentose phosphate pathway; pentose phosphate pathway, oxidative branch; pentose phosphate shunt, oxidative branch; pentose-phosphate pathway, oxidative branch
Parent terms: is a NADPH regeneration; is a carbohydrate derivative metabolic process; part of pentose-phosphate shunt
